congenital myopathy 1A
Drosophila melanogaster, Alliance of Genome Resources disease annotations

A congenital myopathy that is characterized by muscle weakness primarily affecting the proximal muscles of the lower limbs beginning in infancy or early childhood, although later onset of symptoms has been reported and that has material basis in heterozygous mutation in the ryanodine receptor-1 gene (RYR1) on chromosome 19q13. Heterozygous mutation in the RYR1 gene also causes susceptibility to malignant hyperthermia-1 (MHS1), patients with CMYP1A are at risk for MHS. Biallelic mutations in the RYR1 gene cause autosomal recessive CMYP1B, which shows overlapping features, but is typically more severe.

Identifier: DOID:3529
Synonyms: autosomal dominant congenital myopathy 1A; CCD; CCO; central core disease; central core disease of muscle; central core diseases
Parent terms: is a autosomal dominant disease; is a autosomal recessive disease; is a congenital myopathy
Evidence codes: IEA electronic annotation

Associated genes (1):
- RyR (Ryanodine receptor): implicated via orthology, IEA based on RYR1 (Hsa); IEA based on Ryr1 (Mmu), unc-68 (Cel)
